Organism: Homo sapiens
Source: Harmonizome dataset PFOCR Pathway Figure Associations 2023
Set type: pathway

Genes (14):
CDH1, CRK, FOXC2, GSK3B, HDAC1, HDAC2, ILK, LEF1, MET, MMP3, MMP7, MTA3, SMAD2, SRC

Gene set: PMC2063755__F1
Signaling events during EMT (Pathway Figure Optical Character Recognition, )
Study: PMC2063755
Link: https://pfocr.wikipathways.org/figures/PMC2063755__F1.html
